dopamine
Homo sapiens, Harmonizome dataset GeneRIF Biological Term Annotations

Catechol in which the hydrogen at position 4 is substituted by a 2-aminoethyl group. (Chemical Entities of Biological Interest Ontology, CHEBI_18243)

Set type: biological term
Association: gene-biological term associations from literature-supported statements describing functions of genes
Measurement: association by literature curation

Genes (182):
OPRM1, DRD5, PRKAR1B, ADRA1B, ST8SIA2, UCP2, CXCL8, PINK1, CNTF, HPCA, MAPK3, AGTR2, FOXP2, WDR41, ASCL1, AGTR1, VEGFA, SOD2, SRY, ALDH2, SLC2A1, SLC17A6, RAB3B, NCS1, NEUROG2,
KLF2, STXBP1, BDNF, NFAT5, CAPN1, DRD3, CAV2, SNCAIP, CDK5, SLC18A2, TGFB1, DTNBP1, NTSR1, GIPC1, GNB3, PTBP1, ADRB1, GNAS, ATP1A1, SULT1A1, FTL, PHOX2B, MAOB, PAWR, DDC,
SESN2, SULT1A3, CHRNA4, HTT, CANX, TOR1A, PARK7, TPH1, ANKK1, ADORA2A, COMT, SLC6A2, DAOA, GRK2, SSTR5, NPPB, UBE2D3, INS, ADH1B, TAAR1, NR4A2, BCL2L1, SLC35D3, POMC, DYT7,
TFAM, DBH, ESR1, LRRK2, NEDD4L, SLC6A3, CADPS, GSTM1, STX1A, ANGPT1, SIAH1, MIR132, NOS3, PTN, THAP1, GFRA1, TFAP2B, EPB41L1, RGS19, PRKCE, CHRNA6, GRK4, ZBTB14, AGT, GSTZ1,
GPR37, DRD4, AP2M1, MAOA, PITX3, SP3, KLF11, ALDH7A1, NGFR, SSTR2, TGFBR1, IL10, HAND1, DRD2, ABCB1, PDGFRB, HTR2C, GHRL, GCH1, HMOX1, SNCA, RGS9, ARRB1, LEP, PTGS2,
GSK3B, RACK1, MAPT, PRL, MIR133B, SLC6A4, PRKCB, HTR2A, NCAM1, PDCD6IP, NHERF1, PHOX2A, VWF, DISC1, AKT1, ALOX15, GRM2, SP1, RIT2, HEPH, S100B, RASGRF2, PRKN, CYP2D6, CXADR,
MTHFR, GNAL, GRM3, CDK5R1, IFNA1, SYNGR3, PAH, MAPK1, FLNA, IGF1R, MAPK7, CTSL, ALDH1A1, OPRK1, KLF4, UBE2D2, NR3C1, SNCG, ALOX5, NQO1, GPRASP1, TH, LMX1A, CALY, GNAI1,
DRD1, HPRT1, GPR143, DLG4, UCHL1, SNCB, ATP1A2
